Phenotype: facial bone hypoplasia
Species: Mus musculus
Database: Mouse Genome Informatics, Mammalian Phenotype annotations of single-gene genotypes
Description: decrease in the number of normal cells in normal arrangement in a facial bone, typically resulting in decreased size
Identifier: MP:0030386
Synonyms: hypoplastic facial bone; hypoplastic facial bones
Parent terms: is a abnormal viscerocranium morphology
Child terms with annotated genes: nasal bone hypoplasia (4); maxilla hypoplasia (13); mandible hypoplasia (35); presphenoid bone hypoplasia (8); alisphenoid bone hypoplasia (4); basisphenoid bone hypoplasia (4); palatine bone hypoplasia (4); turbinate hypoplasia (3); frontal bone hypoplasia (3); premaxilla hypoplasia (10); ethmoturbinate hypoplasia (1); hyoid bone hypoplasia (3); vomer bone hypoplasia (3); zygomatic arch hypoplasia (2)

Genes whose perturbation gives this phenotype (2):
- Ift140 (intraflagellar transport 140): Ift140<cauli>/Ift140<cauli> PMID:24009529
- Tcof1 (treacle ribosome biogenesis factor 1): Tcof1<tm1Mjd>/Tcof1<+> PMID:15042714

Further genes annotated to more specific terms (60):
Acvr2a, Aldh1a3, Alx1, Arl6, Asxl1, Baz1b, Bey, Bnc2, Cdk10, Chrd, Col2a1, Cplane1, Crebbp, Crkl, Dlg1, Dlx5, Ece1, Edn1, Ednra, Egfr, Eya1, Fgf18, Fgfrl1, Foxn3, Fuz,
Gas1, Gata3, Gcn1, Gpc3, Gsc, hpmd, Hyal2, Ifitm5, Itgb1, Lmna, Memo1, Mks1, Mn1, Nabp2, Nkx3-2, Prdm16, Prkra, Prrx1, Ptch1, Rpgrip1l, Runx2, Satb2, Sc5d, Smad2, Sox11,
Tbx1, Tmem67, Tnfsf11, Trps1, Vax1, Vps25, Wnt9a, Zeb1, Zfhx4, Zic3
